Organism: Mus musculus
Source: MSigDB 2026.2.Mm, Reactome pathways

Members (12):
- Apex2 (apurinic/apyrimidinic endonuclease 2)
- Mad2l2 (MAD2 mitotic arrest deficient-like 2)
- Pcna (proliferating cell nuclear antigen)
- Pold2 (polymerase (DNA directed), delta 2, regulatory subunit)
- Polh (polymerase (DNA directed), eta (RAD 30 related))
- Rev1 (REV1, DNA directed polymerase)
- Rev3l (REV3 like, DNA directed polymerase zeta catalytic subunit)
- Rps27a (ribosomal protein S27A)
- Uba52 (ubiquitin A-52 residue ribosomal protein fusion product 1)
- Uba52rt (ubiquitin A-52 residue ribosomal protein fusion product 1, retrotransposed)
- Ubb (ubiquitin B)
- Ubc (ubiquitin C)

Gene set: REACTOME_SOMATIC_HYPERMUTATION_OF_IMMUNOGLOBULIN_GENES_BY_ERROR_PRONE_BASE_EXCISION_REPAIR_BER
Somatic hypermutation of immunoglobulin genes by error-prone base excision repair (BER)
Exact source: R-MMU-9968297
